Organism: Mus musculus
Source: MSigDB 2026.2.Mm, GO biological process

Members (85):
Chd4 Vsir Hspa9 Pwp1 Nsun2 Dhx36 Jag1 Nr5a2 Nudt21 Kat5 Chd3 Tacstd2 Sox5 Pus7 Trim6 Notch1 Mta2 Fzd1 Slc4a11 Eif2ak2 Ociad1 Rbm24 Mir137 Mta3 Mir154
Nfe2l2 Gatad2b Tmsb4x Ltbp3 Nelfb Mir34a Gatad2a Prdm4 Ccnk Kdm3a Prickle1 Sp7 Tbx5 Cdk6 Nkx2-5 Mta1 Mbd3 Kdm4c Hdac1 Tgfb2 Crxos Tead2 Yap1 Tcf15 Esrrb
Ptn Sirt6 Pdgfra Mettl3 Mtch2 Zfp36l2 Foxc1 Ncoa3 Sox9 Ap2a2 Cdk13 Smyd5 Mir100 N4bp2l2 Nr6a1 Dicer1 Hnrnpu Hoxb4 Cdk12 Setd1a Rbbp7 Hes5 Hdac2 Hes1 Gsk3b
Tgfbr2 Mir125a Stat3 Sox6 Rbbp4 Lbh Rest Wnt3 Prkdc Ythdf2

Gene set: GOBP_REGULATION_OF_STEM_CELL_DIFFERENTIATION
regulation of stem cell differentiation
Exact source: GO:2000736
